# regulation of nematode larval development

Organism: Arabidopsis thaliana
Source: Gene Ontology annotations
Aspect: biological process
Evidence codes: IMP mutant phenotype

Any process that modulates the rate, frequency, or extent of nematode larval development, the process whose specific outcome is the progression of the nematode larva over time, from its formation to the mature structure. Nematode larval development begins with the newly hatched first-stage larva (L1) and ends with the end of the last larval stage (for example the fourth larval stage (L4) in C. elegans). Each stage of nematode larval development is characterized by proliferation of specific cell lineages and an increase in body size without alteration of the basic body plan. Nematode larval stages are separated by molts in which each stage-specific exoskeleton, or cuticle, is shed and replaced anew.

Genes annotated directly (3):
- AtS40-3 (AtS40-3): involved in, IMP PMID:29378065
- GRF1: acts upstream of or within, IMP PMID:22419826
- GRF3: acts upstream of or within, IMP PMID:22419826

Identifier: GO:0061062
Parent terms: is a regulation of post-embryonic development
Regulates: regulates nematode larval development
